Organism: Rattus norvegicus
Source: Rat Genome Database disease ontology annotations
Evidence codes: ISO sequence orthology; ISS sequence or structural similarity

Genes annotated directly (6):
- Foxi1 (forkhead box I1): ISO from CTD; ISO from ClinVar PMID:25741868; ISS from MouseDO
- Otof (otoferlin): ISO from ClinVar PMID:30311386
- Diaph1 (diaphanous-related formin 1): ISO from ClinVar PMID:30311386
- Kcnj10 (potassium inwardly-rectifying channel, subfamily J, member 10): ISO from CTD; ISO from ClinVar PMID:19289823
- Cldn9 (claudin 9): ISO from ClinVar PMID:30311386
- Slc26a4 (solute carrier family 26 member 4): ISO from OMIM; ISO from ClinVar PMID:10190331; ISO from CTD PMID:10644529; 7 more

Disease: Pendred syndrome
A syndrome characterized by bilateral prelingual sensorineural hearing loss and euthyroid goiter and that has material basis in homozygous or compound heterozygous mutation in the SLC26A4 gene on chromosome 7q.
Identifier: DOID:0060744
Synonyms: autosomal recessive sensorineural hearing impairment and goiter; congenital hypothyroidism due to dyshormonogenesis, 2B; deafness with goiter; genetic defect in thyroid hormonogenesis 2B; Goiter-deafness syndrome; PDS
Parent terms: is a autosomal recessive disease; is a familial thyroid dyshormonogenesis; is a sensorineural hearing loss; is a nodular goiter; is a syndrome
